# PMC11011430__F6

Organism: Homo sapiens
Source: Harmonizome dataset PFOCR Pathway Figure Associations 2024
Set type: pathway
Association: protein-pathway associations extracted from figures in published literature
Measurement: association by literature curation

Analysis of the Gene Networks and Pathways Correlated with Tissue Differentiation in Prostate Cancer (Pathway Figure Optical Character Recognition, )

Genes (9):
- BCR (BCR activator of RhoGEF and GTPase)
- CAV3 (caveolin 3)
- DAO (D-amino acid oxidase)
- HRC (histidine rich calcium binding protein)
- MCU (mitochondrial calcium uniporter)
- NOG (noggin)
- PI3 (peptidase inhibitor 3)
- PLN (phospholamban)
- TRDN (triadin)

Study: PMC11011430
Link: https://pfocr.wikipathways.org/figures/PMC11011430__F6.html
